Gene set: Ependymoblastoma
Species: Homo sapiens
Database: Enrichr library Rare Diseases GeneRIF Gene Lists
Set type: genes associated with a disease
Resource: https://www.ncbi.nlm.nih.gov/gene/about-generif

Genes (132):
- AKT1 (AKT serine/threonine kinase 1)
- ALK (ALK receptor tyrosine kinase)
- APC (APC regulator of Wnt signaling pathway)
- APP (amyloid beta precursor protein)
- ASCL1 (achaete-scute family bHLH transcription factor 1)
- AURKA (aurora kinase A)
- BAG3 (BAG cochaperone 3)
- BARD1 (BRCA1 associated RING domain 1)
- BCL2 (BCL2 apoptosis regulator)
- BCL2L11 (BCL2 like 11)
- BDNF (brain derived neurotrophic factor)
- BIRC5 (baculoviral IAP repeat containing 5)
- BMI1 (BMI1 proto-oncogene, polycomb ring finger)
- CA9 (carbonic anhydrase 9)
- CASP3 (caspase 3)
- CASP8 (caspase 8)
- CASR (calcium sensing receptor)
- CASZ1 (castor zinc finger 1)
- CCND1 (cyclin D1)
- CD44 (CD44 molecule (IN blood group))
- CD99 (CD99 molecule (Xg blood group))
- CDK4 (cyclin dependent kinase 4)
- CDKN1A (cyclin dependent kinase inhibitor 1A)
- CDKN2A (cyclin dependent kinase inhibitor 2A)
- CHD5 (chromodomain helicase DNA binding protein 5)
- CHEK1 (checkpoint kinase 1)
- CTNNB1 (catenin beta 1)
- CXCL12 (C-X-C motif chemokine ligand 12)
- CXCR4 (C-X-C motif chemokine receptor 4)
- DDX3X (DEAD-box helicase 3 X-linked)
- DICER1 (dicer 1, ribonuclease III)
- DNM1L (dynamin 1L)
- E2F1 (E2F transcription factor 1)
- EGFR (epidermal growth factor receptor)
- EPAS1 (endothelial PAS domain protein 1)
- ESR1 (estrogen receptor 1)
- ESR2 (estrogen receptor 2)
- EWSR1 (EWS RNA binding protein 1)
- EZH2 (enhancer of zeste 2 polycomb repressive complex 2 subunit)
- FGF2 (fibroblast growth factor 2)
- FOXO3 (forkhead box O3)
- FUS (FUS DNA/RNA binding protein)
- GATA3 (GATA binding protein 3)
- GLI1 (GLI family zinc finger 1)
- GRN (granulin precursor)
- GRPR (gastrin releasing peptide receptor)
- GSK3B (glycogen synthase kinase 3 beta)
- HIF1A (hypoxia inducible factor 1 subunit alpha)
- HLA-G (major histocompatibility complex, class I, G)
- HMOX1 (heme oxygenase 1)
- HSPA5 (heat shock protein family A (Hsp70) member 5)
- ID1 (inhibitor of DNA binding 1)
- ID2 (inhibitor of DNA binding 2)
- IDH1 (isocitrate dehydrogenase (NADP(+)) 1)
- IGF2 (insulin like growth factor 2)
- IL6 (interleukin 6)
- ITGB1 (integrin subunit beta 1)
- JAK2 (Janus kinase 2)
- KDM1A (lysine demethylase 1A)
- KDR (kinase insert domain receptor)
- KLF4 (KLF transcription factor 4)
- LIN28A (lin-28 RNA binding posttranscriptional regulator A)
- LIN28B (lin-28 RNA binding posttranscriptional regulator B)
- LMO1 (LIM domain only 1)
- MAPK1 (mitogen-activated protein kinase 1)
- MAPT (microtubule associated protein tau)
- MCL1 (MCL1 apoptosis regulator, BCL2 family member)
- MDM2 (MDM2 proto-oncogene)
- MET (MET proto-oncogene, receptor tyrosine kinase)
- MIR137 (microRNA 137)
- MIR21 (microRNA 21)
- MIR34A (microRNA 34a)
- MMP14 (matrix metallopeptidase 14)
- MMP9 (matrix metallopeptidase 9)
- MTOR (mechanistic target of rapamycin kinase)
- MXD3 (MAX dimerization protein 3)
- MYC (MYC proto-oncogene, bHLH transcription factor)
- MYCN (MYCN proto-oncogene, bHLH transcription factor)
- MYCNOS (MYCN opposite strand)
- NBN (nibrin)
- NCAM1 (neural cell adhesion molecule 1)
- NFE2L2 (NFE2 like bZIP transcription factor 2)
- NFKB1 (nuclear factor kappa B subunit 1)
- NGFR (nerve growth factor receptor)
- NME1 (NME/NM23 nucleoside diphosphate kinase 1)
- NOTCH1 (notch receptor 1)
- NTRK1 (neurotrophic receptor tyrosine kinase 1)
- NTRK2 (neurotrophic receptor tyrosine kinase 2)
- NTRK3 (neurotrophic receptor tyrosine kinase 3)
- ODC1 (ornithine decarboxylase 1)
- OPRM1 (opioid receptor mu 1)
- OTX2 (orthodenticle homeobox 2)
- P2RX7 (purinergic receptor P2X 7)
- PARK7 (Parkinsonism associated deglycase)
- PDPN (podoplanin)
- PHOX2B (paired like homeobox 2B)
- PIK3CA (phosphatidylinositol-4,5-bisphosphate 3-kinase catalytic subunit alpha)
- PINK1 (PTEN induced kinase 1)
- PLK1 (polo like kinase 1)
- POU5F1 (POU class 5 homeobox 1)
- PPM1D (protein phosphatase, Mg2+/Mn2+ dependent 1D)
- PRNP (prion protein (Kanno blood group))
- PROM1 (prominin 1)
- PSEN1 (presenilin 1)
- PTCH1 (patched 1)
- PTEN (phosphatase and tensin homolog)
- PTK2 (protein tyrosine kinase 2)
- RAC1 (Rac family small GTPase 1)
- RB1 (RB transcriptional corepressor 1)
- RET (ret proto-oncogene)
- SHH (sonic hedgehog signaling molecule)
- SIRT1 (sirtuin 1)
- SMARCA4 (SWI/SNF related BAF chromatin remodeling complex subunit ATPase 4)
- SMARCB1 (SWI/SNF related BAF chromatin remodeling complex subunit B1)
- SNCA (synuclein alpha)
- SOD1 (superoxide dismutase 1)
- SOX2 (SRY-box transcription factor 2)
- SPARC (secreted protein acidic and cysteine rich)
- STAT3 (signal transducer and activator of transcription 3)
- SUFU (SUFU negative regulator of hedgehog signaling)
- TARDBP (TAR DNA binding protein)
- TERT (telomerase reverse transcriptase)
- TH (tyrosine hydroxylase)
- TLR3 (toll like receptor 3)
- TNF (tumor necrosis factor)
- TNFSF10 (TNF superfamily member 10)
- TP53 (tumor protein p53)
- TP73 (tumor protein p73)
- VEGFA (vascular endothelial growth factor A)
- VIP (vasoactive intestinal peptide)
- WEE1 (WEE1 G2 checkpoint kinase)
- YBX1 (Y-box binding protein 1)
